5'-3' RNA polymerase activity
Sus scrofa, Gene Ontology annotations

Catalysis of the reaction: nucleoside triphosphate + RNA(n) = diphosphate + RNA(n+1); the synthesis of RNA from ribonucleotide triphosphates in the presence of a nucleic acid template, via extension of the 3'-end.

Identifier: GO:0034062
Parent terms: is a RNA polymerase activity
Child terms with annotated genes: DNA-directed RNA polymerase activity (25); RNA-directed RNA polymerase activity (3)
Aspect: molecular function
Evidence codes: IEA electronic annotation

Genes annotated directly: enables, IEA (4):
- POLR1A (RNA polymerase I subunit A)
- POLR1B (RNA polymerase I subunit B)
- POLR2A (RNA polymerase II subunit A)
- POLR2B (RNA polymerase II subunit B)

Further genes annotated to more specific terms (22):
POLR1D, A0A8W4FE12, POLR2E, PRIM1, POLR2J, POLR2L, POLR2K, POLR1H, TERT, POLR2H, POLR3A, LOC100156985, A0A287BNZ4, PRIMPOL, F1SBB9, POLR1C, POLR2C, POLR2I, POLR3B, POLR2F, POLR3K, POLRMT
